BHLHA15 (basic helix-loop-helix family member a15)
Homo sapiens, ChEA3, ARCHS4 co-expression library

Content: the 300 genes whose expression follows the factor's most closely across public RNA-seq samples

Co-expressed genes (300):
WDR31, CHKA, H3P4, GGTLC3, OR5H15, ART1, KRT18P64, IGHVIII-47-1, GGT1, TXNDC5, GGTLC2, AACS, GABARAPL3, GP2, PDIA2, IGLV2-14, HYOU1, CEL, P4HB, SEC61A1, CLUH, KRT8P20, ITGB7, PRPF19, RBPJL,
SLC43A1, IGLC1, PNLIPRP2, ACTG1P4, IGLL5, NOP14, SND1, EIF4BP3, SLC4A8, LRP5, CELA2B, CPA1, PDIA4, KLK1, VARS1, GGA1, CHRDL2, XDH, TNFRSF17, BTN1A1, CTRL, DUX4L46, PYCR1, CELA3B, LRRC59,
MZB1, CELA2A, SCN10A, REPIN1, CSN1S2AP, SYCN, SCAND3, CPA2, GGTLC1, CELA3A, CLPTM1L, CTRC, NUP210, LONP1, KRT8P48, AMY2A, FGFR4, ADM2, TMEM240, PNLIP, PRSS3P1, TMCO5A, CSN1S1, CSN2, DERL3,
UPF1, PLA2G1B, CICP9, EIF4G1, PNLIPRP1, PRSS1, TRIB3, HES7, MRGPRG, JCHAIN, CSN3, ATAD3A, ERGIC1, CTRB1, FASN, SLC39A14, SLC25A10, SYVN1, RRBP1, SLC38A5, GCN1, TXNDC11, AQP12B, IL22RA1, GRAMD4P1,
LALBA, USP17L6P, GANAB, AXIN1, EEF2, MOGS, RPN1, DPP9, AARS1, SEL1L, CELP, HDLBP, LRRC74A, KRT18P65, COPG1, WDR74, SHMT2, MKNK2, CTRB2, CYP4F27P, GSR, ARGFXP1, FTH1P7, CLPS, SLC26A1,
HSD3BP2, OR10AH1P, HINT3, ZBTB7B, ZNF598, SEC16A, SLC7A1, KRT8P27, ALYREF, MAPKAPK2, U2AF2, DUSP9, PRSS3, UNC93B8, TTLL12, ST6GALNAC2P1, ST6GALNAC6, SRPRA, CPB1, IGLV3-29, ARF4P3, PC, NACC1, CANT1, IRAK1,
HNRNPL, SDF4, DUS1L, MANF, IGLV2-23, AHCY, ZNF787, LSR, SREBF1, BAIAP2L1, AP3D1, KRT8P47, ATP5MC3, OR5H1, KRT8P17, PRKCSH, CALR, AKR7A3, ABHD2, FAM90A4P, GPRC5D, EIF3B, TMED9, IGKC, CORO1B,
NANOGP7, CICP5, POLR3GP2, PNPLA1, SLC39A7, KIAA2013, PCNX3, ST14, IGHD, MTCYBP10, USP17L16P, FCGR2A, KRT8P10, PRSS2, CICP22, SERPINI2, SALL4P6, SCNN1B, PPIB, UTS2R, HNRNPUL2-BSCL2, SMG5, PRSS3P2, ERN1, PLEKHG5,
IGLC3, ESRRA, GRINA, TRAF7, IGLV2-11, ISY1-RAB43, UBE2J1, GNMT, PSMD3, ANAPC2, IFNWP4, IGHV1-58, SLC1A5, KRT8P51, ZDHHC5, NOP9, GAS2L1, UAP1, ARHGEF2, PPP1R26P2, CSTP2, IPO4, TNFRSF13B, H2BC4, FAM120A,
COA5, OR6N1, NKX2-4, KRTAP1-5, NOMO2, RAVER1, HDGF, HM13, OSBP, PES1, XBP1, NOC2L, PDIA6, SCYL1, SLC4A2, CBX4, CAMSAP3, MAGEA1, PCYT2, TRAF4, HIRA, INCENP, KRT8P9, ITIH2, SPEM1,
RAB1B, VPS51, PPP6R1, PABPC4, SURF4, IGHV3-23, RAD23B, MYBBP1A, NELFB, IGHM, TMPRSS2, H4C2, NHSL3, PGAP6, BLTP2, DAZAP1, PGAM1P3, IGLC2, PACSIN2, HMGN1P11, PRRC2A, GRK6, SMARCD2, TCF3, PTGES2,
DPP3, DUX4L26, SLC39A5, TMEM52, IGKV3-15, BAG6, MTA2, INTS1, RAB35, ROCK1P1, XAB2, TMEM259, OR5B21, ARAFP3, IGKV1-12, KDM2A, DDB1, EEF1A1P5, OPLAH, IGLV1-51, TRAP1, SYNGR2, TRIM28, EPB41L4B, SORD2P
